Organism: Homo sapiens
Source: Gene Ontology annotations
Aspect: biological process
Evidence codes: IEA electronic annotation; IMP mutant phenotype; ISS sequence or structural similarity

Genes annotated directly (3):
- TBX2 (T-box transcription factor 2): involved in, IMP PMID:22130515; IEA
- TBX3 (T-box transcription factor 3): involved in, IMP PMID:22130515; IEA
- BMP2 (bone morphogenetic protein 2): involved in, ISS; IEA

Shown not to apply (1):
- BMP4 (bone morphogenetic protein 4): involved in, ISS

GO term: cardiac jelly development
The process whose specific outcome is the progression of cardiac jelly over time, from its formation to the mature structure. The cardiac jelly is an acellular gelatinous matrix secreted by the myocardium and plays a central role in the septation of the heart.
Identifier: GO:1905072
Synonyms: heart cardiac jelly development
Parent terms: is a tissue development; is a animal gross anatomical part developmental process; part of heart development
